Organism: Homo sapiens
Source: GenCC gene-disease validity submissions

Genes (1):
- APOA2 (apolipoprotein A2): supportive (autosomal dominant, Orphanet) PMID:11401442

Disease: apolipoprotein A-II amyloidosis
Identifier: MONDO:0016533
